Compound: farnesyl diphosphate
Species: Homo sapiens
Database: DSigDB
Evidence: text mining of abstracts

Genes named with it (9):
- MAPK3 (mitogen-activated protein kinase 3): PMID 22481236, 24212635, 21831290, 21831290, 21052011
- FES (FES proto-oncogene, tyrosine kinase): PMID 21643844, 20822181, 20822181, 20036564, 21872968, 20855217
- GYPE (glycophorin E (MNS blood group)): PMID 23676912, 24793581, 21746901, 24531458, 24030169, 20585832
- ROCK1 (Rho associated coiled-coil containing protein kinase 1): PMID 23250325, 22615115, 21052830, 20644009, 20338582
- RAC1 (Rac family small GTPase 1): PMID 24028188, 23411415, 23559002, 24604047, 23541442
- TP53 (tumor protein p53): PMID 20298756, 23354132, 22481236, 24157872, 20045437
- POMC (proopiomelanocortin): PMID 21276937, 21068379, 20536237, 23907071, 20722615, 23860319
- CASP3 (caspase 3): PMID 21651924, 23449454, 21831290, 24209962, 19683239
- KLHL27 (kelch like family member 27): PMID 21704016, 22350871, 23907071, 24796858, 23251041, 20560544
